ZNF296 (zinc finger protein 296)
Homo sapiens, ChEA3 tissue library, ovary

Content: genes co-expressed with the factor in samples of this tissue

Co-expressed genes (300):
SF3A1, AC129492.1, ANKRD24, NAA11, NUBP2, RP11-874G11.1, KB-1183D5.16, CD247, RP11-385M4.2, AC006466.5, IL17REL, IGLV2-18, MAF, USF1P1, MPC1L, RP11-571F15.3, YTHDF2P1, FIS1, RP11-174O3.3, KCNJ4, RNF123, CD2, IGLV2-33, IGBP1P1, DND1P1,
PPIE, OR7E39P, MYPOP, CYGB, RPS19P6, ACTG1P11, ACTG1P2, HNRNPA1P76, LL22NC03-22A12.12, RPL29P11, RP11-357G3.1, CA15P2, BRWD3, CBLN3, ABHD17AP5, WIPF1, SAMD11P1, AC006499.2, TOR2A, GSK3A, ASAH2B, IGLV10-67, FAM50B, RP1-203P18.1, IGLV10-54,
ALDH3B2, GRWD1, PTGDR, ZNHIT2, ORAI1, TMEM121, ANP32AP1, TP53I13, HSPBP1, CLEC4GP1, KRTAP10-8, DRC5, SRM, C1DP3, NUDT8, RASL12, BATF2, RP1-102E24.6, ZNF385A, EDC4, CTC-428G20.1, HECA, MBD6, LHPP, SLC35E1P1,
YJU2, CTD-2616J11.11, GOLGA6L7, RP5-1106E3.1, INPP5J, YY1, TRBV18, TEDC1, KMT5AP1, AC092718.1, ATAD3A, PPARD, POLR3H, LRFN4, SIT1, E2F6P2, BORCS6, NCKIPSD, SLX9, NCKAP5L, ONECUT1, PARP12, RP11-534I8.1, ADAT3, PRR7,
FOXB2, THAP4, RP11-296A18.5, CCM2, IGHV3-22, CORO1B, TRBV20-1, DGKZ, RGS19, ZNF787, NDUFV1, CERCAM, RP1-37E16.12, MRPL4, RBM14, CSK, IMPDH1, CCDC124, WDR18, DDX54, IGLV4-60, R3HDM1, H2AX, NICOL1, AC004985.12,
NPRL3, AKT1S1, PGP, RP11-399F4.1, ADRM1, IGKV1OR2-108, CD99L2, AGAP2, GRK2, CLTB, HIRA, AMER1, MAP2K2, PPP2R2D, MRPS2, TXNL4A, UBE2S, CARMIL2, SSNA1, RNF126, NCLN, RPSAP15, PAXX, G6PC3, AIP,
GATA2, KPTN, AC108039.3, TRMT61A, SLC35D3, ELOCP28, SAC3D1, GRK6, TCL1A, SNAPC2, NOC4L, ABHD17A, TOMM22, IMP3, AKR1D1P1, AKAP13, CHLSN, FBXW5, REXO1L12P, CTU2, ARHGDIA, TMEM201, MRPL12, IFRD2, NELFB,
CTU1, AC004066.2, ST6GALNAC4, ADISSP, PUS1, ENDOG, RPL37P23, CTDNEP1, TRIM28, RAB42P1, PUSL1, MIEF2, PTDSS2, ATP5F1D, TMEM259, AZIN2, DUS3L, TSR3, PKMYT1, RABL6, NHERF1, DLL1, UBALD1, DYNC2I2, CDT1,
THOP1, GAS2L1, CAPN5, AP2S1, DNLZ, PRR14, PTGES2, OR52P1, PITX1, NDUFS8, POLR2E, LTA, RARA, PHB1, CLUH, EGFL7, SLC25A39, BAX, INAFM1, SIRT6, PPAN, RPL28, IKBKG, NPDC1, CPLX1,
PDF, PALM3, ATG4B, RAB1B, CENPM, RP11-686G8.1, RPS2P55, TOMM40, SF3A2, MACROD1, ZSWIM9, PHF19, RNH1, PERM1, PHLDA2, RPS6KA4, PRMT1, RRS1, PSKH1, RP11-234A1.1, PLK1, RPL5P12, CLPP, CHMP1A, SAPCD2,
RPS19BP1, SMTNL1, IRAK1, HPCAL1, FGD2, TMEM109, FHOD1, MCM5, SLC2A4RG, RUVBL2, RP11-864J10.2, RPUSD3, BORCS8-MEF2B, PPDPF, ZNF628, SLC10A3, DOHH, EMD, RRP1, IRF3, HMBS, MGAT3, IGLVI-70, ZNF581, MRPL41,
SP6, RANGAP1, OR10Q2P, MANEAL, GALK1, STK32C, PWWP2B, C6orf132, PTPMT1, RAB33A, GTF2F2, DAZAP1, SPATA2L, ALOX12B, REEP4, TSSK3, TTLL12, EPN1, NME2, POLRMTP1, CHAF1A, ALG3, TYSND1, CISD3, STUB1
